HNRNPC (heterogeneous nuclear ribonucleoprotein C) (part 1 of 3)
Homo sapiens, GTRD 20.06

Method: at least one ChIP-seq meta-cluster of the factor in the promoter, -1000 to +100 bp from the transcription start site

Bound genes (7659):
AAAS, AACS, AADACP1, AADAT, AAGAB, AAK1, AAMP, AAR2, AARD, ABAT, ABCA1, ABCA10, ABCA17P, ABCA7, ABCA9, ABCB10, ABCB6, ABCB8, ABCC1, ABCC3, ABCC6P2, ABCD3, ABCF1, ABCF2, ABCG1,
ABCG4, ABHD1, ABHD12, ABHD15, ABHD16A, ABHD17A, ABHD17C, ABHD2, ABHD3, ABHD5, ABHD6, ABHD8, ABITRAM, ABL1, ABL2, ABLIM1, ABLIM3, ABO, ABR, ABRAXAS2, ABTB2, ABTB3, AC002094.4, AC002310.2, AC002456.1,
AC002470.1, AC003070.1, AC004771.3, AC004825.2, AC004908.2, AC005224.1, AC005225.2, AC005229.4, AC005342.1, AC005391.1, AC005486.1, AC005586.2, AC005696.1, AC005779.2, AC005786.2, AC006116.9, AC006157.1, AC006460.1, AC007029.1, AC007216.2, AC007563.2, AC007656.2, AC007663.3, AC008115.1, AC008403.3,
AC008406.3, AC008434.1, AC008440.3, AC008572.1, AC008622.2, AC008667.3, AC008667.4, AC008734.2, AC008735.1, AC008738.1, AC008763.1, AC008840.1, AC009061.1, AC009133.2, AC009133.4, AC009163.7, AC009403.2, AC009486.1, AC009495.3, AC009560.1, AC009686.1, AC009720.1, AC010336.1, AC010336.3, AC010504.1,
AC010654.1, AC010735.2, AC010834.1, AC010980.1, AC010997.2, AC010997.5, AC011445.2, AC011466.1, AC011498.1, AC011498.2, AC011815.1, AC012306.2, AC012313.7, AC012313.9, AC012358.3, AC012485.1, AC013565.3, AC013731.1, AC015795.1, AC015802.4, AC015802.5, AC015849.2, AC015871.4, AC015912.3, AC016027.1,
AC016257.1, AC017083.1, AC017100.1, AC017104.1, AC018521.2, AC018926.2, AC019080.5, AC020910.5, AC021016.3, AC022098.2, AC022098.4, AC022154.1, AC022509.3, AC022509.4, AC022784.3, AC023481.1, AC023509.3, AC024267.6, AC024651.2, AC025262.1, AC025370.1, AC025766.1, AC026202.2, AC026691.1, AC026770.1,
AC027307.1, AC027644.3, AC034102.6, AC040904.1, AC048341.2, AC055811.3, AC055822.1, AC064836.3, AC067750.1, AC067930.1, AC068205.2, AC068418.1, AC068724.1, AC068790.6, AC068987.2, AC073263.2, AC073314.1, AC074032.1, AC074050.2, AC078795.2, AC078846.1, AC079174.1, AC079305.3, AC079790.1, AC080188.1,
AC083843.2, AC083880.1, AC083900.1, AC084018.1, AC084018.2, AC084125.1, AC084781.2, AC087239.1, AC087289.2, AC087623.2, AC090115.1, AC090229.1, AC090607.5, AC090630.1, AC090826.2, AC090912.1, AC091045.1, AC091133.3, AC091271.1, AC091588.1, AC092119.3, AC092468.1, AC093249.2, AC093503.1, AC093512.1,
AC093904.1, AC096536.2, AC097641.2, AC097724.1, AC098850.2, AC100778.3, AC100793.2, AC103702.1, AC103724.3, AC104071.1, AC104187.1, AC104472.1, AC104564.2, AC104564.3, AC105935.1, AC106028.2, AC106739.1, AC106820.4, AC109322.1, AC110285.5, AC110285.6, AC110769.2, AC112907.3, AC113194.1, AC114271.1,
AC114488.3, AC114956.1, AC116021.1, AC118553.1, AC119427.1, AC120498.9, AC121757.1, AC123595.2, AC124276.1, AC125494.1, AC126696.1, AC127002.2, AC128709.1, AC130456.1, AC130650.1, AC132872.1, AC133552.5, AC134043.2, AC134349.1, AC134682.1, AC135048.3, AC135178.4, AC137590.2, AC138932.2, AC139149.1,
AC142472.1, AC145285.3, AC233280.1, AC242426.2, AC242426.3, AC243547.2, AC244453.2, AC254629.1, AC254633.1, ACACA, ACACB, ACAD10, ACAD11, ACADM, ACADS, ACADSB, ACAP3, ACAT1, ACBD3, ACBD4, ACBD5, ACCS, ACD, ACE, ACER2,
ACER3, ACHE, ACIN1, ACKR2, ACKR3, ACO1, ACOT11, ACOT7, ACOT9, ACOX3, ACP1, ACP6, ACSL5, ACSL6, ACSS2, ACTB, ACTG1, ACTG1P25, ACTL6B, ACTN4, ACTR10, ACTR1B, ACTR3, ACTR3C, ACTR5,
ACTR8, ACVR1, ACVR2A, ACVR2B, ACYP1, ADA, ADAM10, ADAM11, ADAM15, ADAM2, ADAM22, ADAMTS10, ADAMTS15, ADAMTS17, ADAMTS3, ADAMTSL2, ADAMTSL3, ADAMTSL4, ADAMTSL5, ADAP1, ADAP2, ADAR, ADARB1, ADAT2, ADAT3,
ADCK5, ADCY10P1, ADCY3, ADCY4, ADCY9, ADD1, ADD3, ADD3-AS1, ADGRA2, ADGRA3, ADGRA3P1, ADGRB3, ADGRE2, ADGRE3, ADGRG1, ADGRG7, ADGRL1, ADGRL1-AS1, ADH5, ADH6, ADIPOR2, ADISSP, ADK, ADM, ADNP,
ADNP-AS1, ADO, ADORA2A, ADPGK, ADPRH, ADPRM, ADPRS, ADRA1B, ADRA2B, ADRA2C, ADRM1, ADSS1, AF129408.1, AFAP1L1, AFAP1L2, AFF4, AFF4-DT, AFG3L1P, AFG3L2, AFM, AFMID, AFTPH, AGA, AGAP1, AGAP3,
AGBL2, AGBL4, AGBL5, AGBL5-AS1, AGFG1, AGK, AGK-DT, AGL, AGO1, AGO3, AGO4, AGPAT3, AGPS, AGPS-DT, AGTR1, AGTRAP, AHCTF1, AHCY, AHDC1, AHNAK, AHRR, AHSA2P, AIF1L, AIFM2, AIG1,
AIMP2, AJM1, AK1, AK2, AK4, AK6, AK9, AKAIN1, AKAP1, AKAP1-DT, AKAP10, AKAP11, AKAP19, AKAP5, AKAP7, AKAP8, AKAP9, AKIP1, AKIRIN2, AKR1A1, AKR1B1, AKR1C3, AKT1, AKT1S1, AKTIP,
AL021878.2, AL022157.1, AL031432.3, AL033528.2, AL035701.1, AL049780.2, AL049796.1, AL078587.1, AL080276.2, AL117379.1, AL121759.2, AL121761.1, AL135960.1, AL136172.1, AL137060.3, AL137856.1, AL138762.1, AL138831.1, AL138895.1, AL138966.2, AL139035.1, AL139286.2, AL139287.1, AL139412.1, AL157904.1,
AL158151.3, AL158152.2, AL160291.1, AL160313.1, AL161669.3, AL161772.1, AL161785.3, AL162258.2, AL162274.1, AL162412.1, AL163973.3, AL353708.3, AL353771.1, AL353801.3, AL353803.4, AL354892.1, AL355075.4, AL355803.1, AL356652.1, AL357033.3, AL357314.1, AL358472.4, AL358473.1, AL359182.1, AL359317.1,
AL359397.1, AL359710.1, AL359764.1, AL365295.1, AL365436.2, AL390816.2, AL390866.1, AL449266.1, AL449423.1, AL451007.2, AL451085.1, AL512288.1, AL512604.3, AL513211.1, AL513320.1, AL513327.1, AL590714.1, AL590787.1, AL592166.1, AL592424.1, AL592494.2, AL596094.1, AL596202.1, AL611929.1, AL645608.1,
AL645924.1, AL731577.2, ALDH16A1, ALDH1A2, ALDH1B1, ALDH1L2, ALDH7A1, ALDH9A1, ALDOA, ALDOC, ALG1, ALG3, ALG6, ALKBH3, ALKBH4, ALKBH5, ALKBH6, ALMS1, ALOX12B, ALS2CL, AMD1, AMDHD1, AMDHD2, AMER1, AMER3,
AMFR, AMH, AMIGO1, AMMECR1L, AMN, AMN1, AMOTL1, AMOTL2, AMPD2, AMPD3, AMZ1, ANAPC15, ANAPC16, ANAPC2, ANAPC4, ANAPC5, ANGEL1, ANGEL2, ANGPTL4, ANK3, ANKAR, ANKDD1A, ANKEF1, ANKFN1, ANKHD1,
ANKHD1-DT, ANKHD1-EIF4EBP3, ANKIB1, ANKLE2, ANKMY2, ANKRD11, ANKRD13A, ANKRD13B, ANKRD13C-DT, ANKRD13D, ANKRD17, ANKRD17-DT, ANKRD20A5P, ANKRD20A8P, ANKRD24, ANKRD29, ANKRD36C, ANKRD44, ANKRD46, ANKRD50, ANKRD52, ANKRD53, ANKRD54, ANKRD6, ANKRD9,
ANKS1A, ANKS3, ANKS6, ANLN, ANO10, ANO2, ANO4, ANO6, ANO7, ANO8, ANO9, ANP32A, ANP32B, ANP32E, ANPEP, ANTXR1, ANTXR2, ANXA11, ANXA2, ANXA2R-AS1, ANXA3, ANXA4, ANXA5, ANXA6, AOPEP,
AP000347.2, AP000350.5, AP000692.2, AP000894.4, AP001062.2, AP001107.2, AP001107.5, AP001160.2, AP001160.3, AP001269.4, AP001437.1, AP001453.1, AP002433.1, AP002478.2, AP003068.1, AP003119.3, AP003680.1, AP005329.3, AP006287.2, AP006621.1, AP1AR, AP1S1, AP1S2, AP2A2, AP2S1,
AP3B2, AP3D1, AP3M1, AP3M2, AP3S1, AP4M1, AP5B1, AP5M1, AP5S1, AP5Z1, APBA1, APBA3, APBB2, APC, APC2, APCDD1, APEH, APEX1, APH1A, API5, APIP, APLP1, APLP2, APMAP, APOB,
APOBEC2, APOH, APOLD1, APOLTP, APOO, APP, APP-DT, APRT, APTR, AQR, ARAF, ARAP1, ARAP2, ARAP3, ARB2A, ARCN1, AREG, ARF1, ARF3, ARF4, ARFGAP2, ARFGAP3, ARFGEF2, ARFIP1, ARG2,
ARGLU1, ARHGAP21, ARHGAP22, ARHGAP23, ARHGAP27, ARHGAP28, ARHGAP29-AS1, ARHGAP33, ARHGAP40, ARHGAP45, ARHGDIA, ARHGEF1, ARHGEF16, ARHGEF17-AS1, ARHGEF25, ARHGEF26, ARHGEF26-AS1, ARHGEF28, ARHGEF3, ARHGEF39, ARHGEF4, ARHGEF4-AS1, ARHGEF40, ARID1A, ARID1B,
ARID3B, ARID3C, ARL1, ARL16, ARL2, ARL2-SNX15, ARL4A, ARL4D, ARL5A, ARL5B, ARL6IP1, ARL6IP4, ARL6IP6, ARL8A, ARL8B, ARMC1, ARMC3, ARMC5, ARMC7, ARMH4, ARNT, ARPC1A, ARPC1B, ARPC2, ARPIN,
ARPIN-AP3S2, ARPP19, ARRB2, ARRDC1, ARRDC2, ARRDC3, ARSA, ARSD, ARSG, ARSI, ARTN, ARVCF, ASAH2B, ASB16-AS1, ASB6, ASCC1, ASCC2, ASCC3, ASF1B, ASH1L, ASIC3, ASL, ASNS, ASPH, ASPNAT,
ASPSCR1, ASXL1, ASXL2, ASXL3, ATAD3A, ATAT1, ATF1, ATF4, ATF6, ATF7, ATF7-NPFF, ATG12, ATG13, ATG16L1, ATG16L2, ATG3, ATG4B, ATG7, ATG9B, ATL1, ATMIN, ATN1, ATOSB, ATOX1, ATP11A,
ATP13A1, ATP13A2, ATP13A3, ATP13A4, ATP1A1-AS1, ATP1A3, ATP1B3, ATP2A1-AS1, ATP2A2, ATP5F1A, ATP5F1E, ATP5IF1, ATP5MC2, ATP5MJ, ATP5PD, ATP5PF, ATP6AP1, ATP6AP1-DT, ATP6V0A2, ATP6V0CP3, ATP6V0E2, ATP6V0E2-AS1, ATP6V1B1-AS1, ATP6V1B2, ATP6V1C1,
ATP6V1E2, ATP6V1H, ATP8B1-AS1, ATPAF2, ATPSCKMT, ATR, ATRN, ATXN1, ATXN2, ATXN2-AS, ATXN2L, ATXN3, ATXN7, ATXN7L2, ATXN7L3, AUH, AUNIP, AUTS2, AVPI1, AXIN1, AXIN2, AXL, AZIN2, B3GALT9, B3GLCT,
B3GNT2, B4GALNT2, B4GALNT3, B4GALT1, B4GALT1-AS1, B4GALT5, B4GALT6, B4GALT7, B4GAT1-DT, B9D1, BACC1, BACH2, BAD, BAG1, BAG3, BAHCC1, BAHD1, BAIAP2, BAIAP2L1, BAIAP2L2, BANF1, BANK1, BANP, BAP1, BARD1,
BARHL1, BATF, BATF3, BAX, BAZ1A, BAZ1B, BBC3, BBLN, BBS4, BBS7, BBS7-DT, BBX, BCAM, BCAR1, BCAR3, BCAS3, BCAT1, BCAT2, BCCIP, BCDIN3D-AS1, BCKDHA, BCKDK, BCL2, BCL2L11, BCL2L12,
BCL6B, BCL7B, BCL9, BCLAF1, BCO1, BCOR, BCORL1, BCR, BCRP8, BDH1, BDNF, BDP1, BEAN1, BECN1, BEND3, BEND6, BEND7, BET1L, BEX1, BFSP1, BHLHA15, BICC1, BICDL1, BIN1, BIRC2,
BISPR, BIVM, BLCAP, BLM, BLOC1S3, BLOC1S5, BLOC1S5-TXNDC5, BLTP1, BLTP2, BLVRA, BLVRB, BMAL1, BMF, BMI1, BMP1, BMP4, BMP6, BMP8B, BMPR1A, BMPR2, BOC, BOD1, BOLA1, BOLA3, BOLA3-DT,
BORCS8, BPHL, BPTF, BRAF, BRAP, BRCA2, BRCC3, BRD1, BRD3, BRD3OS, BRD8, BRD9, BRF1, BRF2, BRI3, BRK1, BRME1, BRMS1L, BRWD1, BSCL2, BSG, BST2, BTBD1, BTBD10, BTBD19,
BTBD3, BTBD9, BTG1, BUB1, BUD23, BUD31, BX323046.1, BZW2, C11orf24, C11orf65, C11orf71, C11orf97, C11orf98, C12orf56, C12orf60, C12orf76, C14orf119, C14orf93, C16orf86, C16orf95-DT, C17orf113, C17orf58, C17orf75, C18orf32, C19orf12,
C19orf25, C19orf38, C19orf44, C19orf47, C19orf48P, C19orf73, C1D, C1GALT1, C1GALT1C1, C1orf122, C1orf167, C1orf174, C1orf198, C1orf216, C1orf35, C1orf52, C1orf56, C1orf74, C1QBP, C1QL1, C1QL2, C1QL3, C1QL4, C1QTNF1, C1QTNF2,
C20orf203, C21orf58, C22orf23, C22orf46P, C2CD2, C2CD2L, C2CD3, C2CD4C, C2CD5, C2orf68, C2orf72, C2orf92, C3orf52, C3orf80, C4BPB, C4orf36, C5orf15, C5orf22, C5orf34, C5orf63, C6orf47, C6orf62, C7orf57, C8B, C8G,
C8orf58, C8orf88, C9, C9orf163, C9orf78, CA2, CA7, CAB39, CABCOCO1, CABIN1, CACFD1, CACNA1G, CACNA1H, CACNA2D4, CACNB3, CACNB4, CACNG2, CACNG5, CACTIN, CACTIN-AS1, CACUL1, CACYBP, CADM1, CADM2, CADM4,
CADPS2, CALCOCO1, CALHM2, CALM3, CALR3, CALU, CALY, CAMK1, CAMK2G, CAMK2N1, CAMK2N2, CAMK4, CAMKV, CAMLG, CAMSAP2, CAMSAP3, CAMTA1, CAMTA2, CANT1, CANX, CAP1P2, CAPG, CAPN1, CAPN1-AS1, CAPN12,
CAPN14, CAPN15, CAPNS1, CAPRIN1, CAPS2, CAPZA1, CAPZB, CARD19, CARD8, CARHSP1, CARHSP1-DT, CARMIL1, CARMIL3, CARS2, CASKIN1, CASKIN2, CASP10, CASP2, CASP3, CASP9, CAST, CASZ1, CATSPERD, CATSPERG, CATSPERZ,
CAV1, CAV2, CAV2-DT, CBFA2T2, CBFA2T3, CBFB, CBLC, CBLL1, CBLL1-AS1, CBR1, CBX3, CBX4, CBX8, CC2D1A, CCAR2, CCDC106, CCDC107, CCDC112, CCDC117, CCDC12, CCDC120, CCDC125, CCDC126, CCDC127, CCDC134,
CCDC144CP, CCDC148, CCDC150, CCDC157, CCDC171, CCDC186, CCDC192, CCDC194, CCDC24, CCDC38, CCDC40, CCDC42, CCDC47, CCDC51, CCDC63, CCDC66, CCDC68, CCDC69, CCDC7, CCDC71, CCDC71L, CCDC74A, CCDC74B, CCDC77, CCDC82,
CCDC83, CCDC85C, CCDC87, CCDC88B, CCDC9, CCDC90B, CCDC92, CCDC92B, CCDC93, CCDC97, CCDC9B, CCER1, CCN1, CCN5, CCNB2, CCNC, CCND1, CCND3, CCNDBP1, CCNE2, CCNI, CCNK, CCNO, CCNO-DT, CCNQ,
CCNT1, CCNT2, CCNY, CCNYL1, CCP110, CCPG1, CCR10, CCS, CCT5, CCT6B, CCT7, CCZ1P1, CD109-AS1, CD151, CD248, CD274, CD2BP2, CD302, CD320, CD46, CD55, CD58, CD6, CD63, CD63-AS1,
CD72, CD82, CD99, CDC14A, CDC14B, CDC16, CDC20B, CDC23, CDC25A, CDC25C, CDC34, CDC42, CDC42BPA, CDC42BPB, CDC42EP1, CDC42EP2, CDC42EP3, CDC42EP4, CDC42SE1, CDC50A, CDC6, CDCA2, CDCA4, CDCA5, CDCA7,
CDCA8, CDH2, CDH24, CDHR2, CDIN1, CDIP1, CDK11A, CDK11B, CDK13, CDK14, CDK16, CDK18, CDK5R1, CDK5R2, CDK5RAP1, CDK5RAP3, CDK6, CDK6-AS1, CDK8, CDK9, CDKL1, CDKL3, CDKL5, CDKN1B, CDKN2A,
CDKN2AIP, CDKN2B-AS1, CDKN2C, CDKN2D, CDKN3, CDNF, CDON, CDRT15P3, CDS1, CDT1, CDYL2, CEBPB-AS1, CEBPG, CECR2, CELF4, CELSR1, CELSR3, CEMIP, CEMIP2, CENATAC, CENPBD1P, CENPE, CENPF, CENPM, CENPP,
CENPS, CENPS-CORT, CENPV, CENPX, CEP112, CEP131, CEP135, CEP170, CEP170B, CEP19, CEP20, CEP250, CEP295, CEP55, CEP57L1, CEP72, CEP95, CEPT1, CERCAM, CERK, CEROX1, CERS5, CFAP184, CFAP210, CFAP221,
CFAP263, CFAP410, CFAP418, CFAP43, CFAP44, CFAP46, CFAP52, CFAP53, CFAP54, CFAP57, CFAP58, CFAP58-DT, CFAP61, CFAP68, CFAP69, CFAP73, CFAP74, CFAP90, CFAP96, CFAP97, CFDP1, CFI, CFL1, CFLAR-AS1, CFTR,
CGB7, CGNL1, CGRRF1, CHAC1, CHADL, CHAF1A, CHAF1B, CHCHD3, CHCHD6, CHD1, CHD1L, CHD2, CHD3, CHD4, CHD6, CHD7, CHEK1, CHEK2, CHFR, CHGA, CHKA, CHML, CHMP2A, CHMP4B, CHMP4C,
CHMP5, CHODL, CHP1, CHRDL2, CHRNA3, CHRNA4, CHRNA7, CHRNB1, CHST14, CHST6, CHSY1, CHTF18, CHTF8, CHUK, CIAO1, CIAO2A, CIAO3, CIB2, CIBAR1, CIBAR1-DT, CIC, CILK1, CIMAP1D, CIMIP2C, CIRBP,
CISH, CITED2, CIZ1, CKAP4, CKAP5, CKB, CKMT2-AS1, CKS2, CLASP1, CLASRP, CLCC1, CLCN2, CLCN5, CLDN1, CLDN11, CLDN16, CLDN19, CLDN6, CLDND1, CLDND2, CLEC4OP, CLGN, CLIC1, CLIC4, CLINT1,
CLK1, CLK3, CLK4, CLN5, CLN6, CLN8, CLN8-AS1, CLOCK, CLPB, CLPP, CLPSL2, CLPX, CLTB, CLTC, CLU, CLUH, CMBL, CMC4, CMTR1, CMYA5, CNEP1R1, CNGA4, CNIH2, CNN2, CNN3,
CNNM4, CNOT12, CNOT8, CNPPD1, CNRIP1, CNST, CNTD1, CNTLN, CNTNAP2, CNTNAP5, CNTNAP5-DT, CNTRL, CNTROB, COA3, COA5, COA7, COASY, COG1, COG2, COIL, COL16A1, COL18A1, COL19A1, COL1A1, COL26A1,
COL2A1, COL4A1, COL4A2, COL4A3, COL4A4, COL6A2, COL7A1, COL9A2, COMMD10, COMMD2, COMMD4, COMMD6, COMMD7, COMT, COMTD1, COPB2-DT, COPRS, COPS3, COPS5, COPS6, COPS7A, COPS9, COPZ1, COPZ2, COQ10A,
COQ5, COQ6, COQ8A, COQ8B, CORO1B, CORO2B, CORO6, COSMOC, COTL1, COX10, COX10-DT, COX14, COX17, COX5B, COX6A1, COX6C, COX7A2L, COXFA4, COXFA4L2, COXFA4L3, CPAMD8, CPD, CPE, CPEB2, CPED1,
CPLANE2, CPLX2, CPNE1, CPNE2, CPNE7, CPQ, CPS1, CPSF2, CPSF4, CPSF4L, CPSF6, CPT1A, CPT2, CPTP, CPZ, CR2, CRAT, CRB3, CRBN, CRCP, CREBL2, CRELD1, CRHR2, CRIM1, CRIM1-DT,
CRIP1, CRIP3, CRIPT, CRISPLD1, CRISPLD2, CRKL, CRLF1, CRLS1, CROT, CRTAP, CRTC1, CRTC2, CRTC3, CRTC3-AS1, CRYBA2, CRYBB2P1, CRYBG2, CRYBG3, CRYZL2P, CRYZL2P-SEC16B, CS, CSAD, CSKMT, CSMD1, CSNK1D,
CSNK1E, CSNK2A1, CSPG4, CSPG5, CSPP1, CSRP1, CSRP1-AS1, CSRP2, CT62, CT66, CT75, CTBS, CTCF, CTDNEP1, CTDSP1, CTHRC1, CTIF, CTNNA1, CTNNA1-AS1, CTNNA2, CTNNBIP1, CTNS, CTR9, CTSA, CTSB,
CTSC, CTSH, CTSV, CTTN, CTTNBP2, CTTNBP2NL, CTU2, CUEDC2, CUL2, CUL4A, CUL7, CUL9, CUTA, CUX1, CWC22, CWC25, CXCL12, CXCL3, CXorf38, CXorf58, CXXC5, CXXC5-AS1, CYB561, CYB561D1, CYB561D2,
CYB5D1, CYB5R4, CYBC1, CYCS, CYGB, CYP1A1, CYP1B1, CYP1B1-AS1, CYP20A1, CYP24A1, CYP26B1, CYP27A1, CYP27B1, CYP2S1, CYP46A1, CYP51A1-AS1, CYREN, CYSRT1, CYTH1, CYTH2, DAB1, DAB2, DAB2IP, DAGLB, DALRD3,
DAP, DAP-DT, DAP3, DAPK1, DAPK2, DAW1, DAZAP2, DBN1, DBNDD1, DBNDD2, DBP, DBR1, DCAF11, DCAF16, DCAF17, DCAF6, DCAKD, DCDC2, DCHS2, DCLRE1A, DCP1A, DCP1B, DCTN1, DCUN1D1, DCUN1D3,
DCXR, DCXR-DT, DDB1, DDIT3, DDIT4, DDN-AS1, DDO, DDOST, DDR1, DDX1, DDX10, DDX11L17, DDX11L2, DDX17, DDX18, DDX19B, DDX21, DDX23, DDX24, DDX31, DDX39A, DDX3X, DDX41, DDX42, DDX5,
DDX50, DDX55, DDX59, DDX6, DEAF1, DECR2, DEDD, DEDD2, DEF6, DEF8, DEGS2, DEK, DELE1, DEMA1, DENND1A, DENND2A, DENND2B, DENND2C, DENND4A, DENND4B, DENND5A, DENND6A, DENND6A-DT, DENND6B, DENR,
DEPDC1, DEPDC1B, DEPDC7, DERA, DERL2, DESI1, DEXI, DGCR6L, DGKA, DGKE, DGKZ, DHCR7, DHCR7-DT, DHFR, DHH-AS1, DHODH, DHPS, DHRS13, DHRS2, DHRS3, DHRS4, DHRS4-AS1, DHRS4L1, DHRS4L2, DHRS7,
DHX15, DHX30, DHX33, DHX34, DHX37, DIABLO, DIAPH1, DIP2B, DIP2C, DIPK1A, DIRC3, DIS3L, DIS3L-AS1, DISC1, DIXDC1, DKC1, DKKL1, DLAT, DLD, DLEU2, DLG1, DLG1-AS1, DLG4, DLG5, DLGAP1,
DLGAP4, DLK1, DLL3, DLL4, DLX4, DLX6, DMAC2L, DMD, DMGDH, DMRT2, DMTF1, DMTF1-AS1, DMTN, DMWD, DNA2, DNAAF19, DNAAF3, DNAAF4, DNAAF4-CCPG1, DNAAF5, DNAAF8, DNAAF9, DNAH11, DNAH9, DNAI4,
DNAJA2, DNAJA2-DT, DNAJB1, DNAJB11, DNAJB4, DNAJB6, DNAJC10, DNAJC11, DNAJC13, DNAJC14, DNAJC17, DNAJC18, DNAJC19, DNAJC25, DNAJC25-GNG10, DNAJC28, DNAJC3, DNAJC3-DT, DNAJC30, DNAJC6, DNAL1, DNAL4, DNASE1L1, DNER, DNM1,
DNM1L, DNM3, DNMT1, DNMT3A, DNPEP, DNPEP-AS1, DNPH1, DNTTIP1, DOC2B, DOCK9, DOHH, DOK1, DOK4, DOK7, DONSON, DOP1A, DPF1, DPF2, DPH1, DPH3, DPH5, DPH5-DT, DPM2, DPP10, DPP10-AS1,
DPP3, DPP8, DPP9, DPY19L1, DPY19L4, DPY30, DPYSL2, DPYSL3, DQX1, DRAM1, DRAM2, DRAXIN, DRC10, DRC4, DRC7, DRC9, DROSHA, DSC2, DSC3, DSCC1, DSCR9, DSP, DSP-AS1, DST, DTD1,
DTNB, DTNBP1, DTWD1, DTWD2, DUBR, DUS1L, DUS2, DUSP1, DUSP15, DUSP16, DUSP18, DUSP4, DUSP7, DUSP9, DVL1, DVL2, DYNC1I1, DYNC1I2, DYNLL1, DYNLRB2, DYNLT2, DYRK1A, DYRK2, DYRK4, DZANK1,
DZIP1L, E2F1, E2F2, E2F3, E2F4, E2F5, E4F1, EAF1, EAF2, EAPP, EBNA1BP2, EBPL, ECE2, ECEL1, ECHDC1, ECHDC2, ECI2, ECI2-DT, ECSIT, EDA, EDEM1, EDF1, EDIL3, EDIL3-DT, EDN1,
EED, EEF1A1, EEF1A1P23, EEF1A1P28, EEF1AKMT1, EEF1AKMT2, EEF1AKMT3, EEF1D, EEF1E1, EEF2K, EEFSEC, EEIG1, EEIG2, EFEMP2, EFHC1, EFNA1, EFNA3, EFR3A, EFTUD2, EGFLAM, EGR1, EGR2, EHBP1L1, EHD1, EHD2,
EHD3, EHD4, EHHADH, EIF1, EIF1AD, EIF2A, EIF2AK2, EIF2AK4, EIF2B1, EIF2B3, EIF2B4, EIF2D, EIF2S1, EIF3B, EIF3EP2, EIF3G, EIF3H, EIF3K, EIF3L, EIF3M, EIF4A1P4, EIF4A2, EIF4B, EIF4EBP3, EIF4ENIF1,
EIF4G1, EIF4G3, ELAC1, ELAPOR2, ELAVL3, ELF2, ELK3, ELK4, ELL, ELMO3, ELMOD1, ELMOD2, ELOA-AS1, ELOB, ELOBP2, ELOC, ELOVL1, ELOVL2, ELOVL2-AS1, ELOVL4, ELOVL7, ELP1, ELP3, ELP5, ELP6,
EMBP1, EMC1-AS1, EMID1, EMILIN2, EMILIN3, EML1, EML2, EML3, EMP2, ENAH, ENC1, ENDOV, ENHO, ENKD1, ENKUR, ENO1, ENO1-AS1, ENO3, ENOPH1, ENOX2, ENPP4, ENSG00000063587, ENSG00000064489, ENSG00000105793, ENSG00000111671,
ENSG00000111780, ENSG00000111850, ENSG00000120709, ENSG00000124593, ENSG00000132204, ENSG00000137843, ENSG00000139323, ENSG00000141858, ENSG00000141979, ENSG00000144455, ENSG00000145979, ENSG00000148362, ENSG00000150526, ENSG00000151067, ENSG00000156273, ENSG00000159216, ENSG00000163602, ENSG00000167774, ENSG00000168852, ENSG00000169084, ENSG00000171570, ENSG00000171714, ENSG00000172974, ENSG00000175170, ENSG00000176933,
ENSG00000178636, ENSG00000179082, ENSG00000180071, ENSG00000181741, ENSG00000182621, ENSG00000182814, ENSG00000183514, ENSG00000184012, ENSG00000184414, ENSG00000186184, ENSG00000186369, ENSG00000186448, ENSG00000188002, ENSG00000196295, ENSG00000196826, ENSG00000196951, ENSG00000197182, ENSG00000197912, ENSG00000198526, ENSG00000200084, ENSG00000203706, ENSG00000204060, ENSG00000204860, ENSG00000205360, ENSG00000205361,
ENSG00000205622, ENSG00000205716, ENSG00000206145, ENSG00000213160, ENSG00000213888, ENSG00000213904, ENSG00000213946, ENSG00000213976, ENSG00000213999, ENSG00000214077, ENSG00000214330, ENSG00000214796, ENSG00000215237, ENSG00000215440, ENSG00000215483, ENSG00000215838, ENSG00000216519, ENSG00000216775, ENSG00000218586, ENSG00000218617, ENSG00000220483, ENSG00000220506, ENSG00000221514, ENSG00000223478, ENSG00000223508,
ENSG00000223559, ENSG00000223799, ENSG00000223935, ENSG00000224032, ENSG00000224043, ENSG00000224086, ENSG00000224157, ENSG00000224167, ENSG00000224231, ENSG00000224277, ENSG00000224358, ENSG00000224637, ENSG00000224680, ENSG00000224713, ENSG00000224807, ENSG00000225039, ENSG00000225169, ENSG00000225398, ENSG00000225511, ENSG00000225675, ENSG00000225727, ENSG00000225774, ENSG00000225979, ENSG00000225981, ENSG00000226188,
ENSG00000226200, ENSG00000226330, ENSG00000226419, ENSG00000226445, ENSG00000226747, ENSG00000226767, ENSG00000226819, ENSG00000226856, ENSG00000226954, ENSG00000227036, ENSG00000227398, ENSG00000227492, ENSG00000227543, ENSG00000227589, ENSG00000227671, ENSG00000227775, ENSG00000227946, ENSG00000227953, ENSG00000228265, ENSG00000228323, ENSG00000228350, ENSG00000228616, ENSG00000228624, ENSG00000228782, ENSG00000228791,
ENSG00000228837, ENSG00000228956, ENSG00000229388, ENSG00000229582, ENSG00000229715, ENSG00000229744, ENSG00000229766, ENSG00000229862, ENSG00000229931, ENSG00000230021, ENSG00000230157, ENSG00000230185, ENSG00000230310, ENSG00000230415, ENSG00000230500, ENSG00000230641, ENSG00000230658, ENSG00000230910, ENSG00000230955, ENSG00000231170, ENSG00000231188, ENSG00000231294, ENSG00000231822, ENSG00000231840, ENSG00000231841,
ENSG00000231909, ENSG00000232104, ENSG00000232230, ENSG00000232298, ENSG00000232480, ENSG00000232504, ENSG00000232546, ENSG00000232789, ENSG00000232912, ENSG00000233058, ENSG00000233203, ENSG00000233225, ENSG00000233246, ENSG00000233483, ENSG00000233509, ENSG00000233529, ENSG00000233547, ENSG00000233797, ENSG00000233806, ENSG00000233825, ENSG00000233871, ENSG00000234233, ENSG00000234350, ENSG00000234509, ENSG00000234571,
ENSG00000234636, ENSG00000234685, ENSG00000234688, ENSG00000234699, ENSG00000235010, ENSG00000235151, ENSG00000235338, ENSG00000235501, ENSG00000235790, ENSG00000235910, ENSG00000236008, ENSG00000236153, ENSG00000236269, ENSG00000236519, ENSG00000236596, ENSG00000236617, ENSG00000236816, ENSG00000237004, ENSG00000237077, ENSG00000237276, ENSG00000237436, ENSG00000237517, ENSG00000237854, ENSG00000238045, ENSG00000238132,
ENSG00000238287, ENSG00000238344, ENSG00000239523, ENSG00000239569, ENSG00000239881, ENSG00000239911, ENSG00000240006, ENSG00000240429, ENSG00000240790, ENSG00000240875, ENSG00000241622, ENSG00000241990, ENSG00000242242, ENSG00000242759, ENSG00000243024, ENSG00000243766, ENSG00000243961, ENSG00000244153, ENSG00000244300, ENSG00000244619, ENSG00000244879, ENSG00000245694, ENSG00000245750, ENSG00000245768, ENSG00000245904,
ENSG00000245910, ENSG00000245958, ENSG00000246250, ENSG00000246323, ENSG00000246560, ENSG00000246596, ENSG00000246877, ENSG00000246889, ENSG00000247699, ENSG00000247735, ENSG00000248015, ENSG00000248092, ENSG00000248101, ENSG00000248121, ENSG00000248235, ENSG00000248587, ENSG00000248925, ENSG00000249240, ENSG00000249249, ENSG00000249650, ENSG00000249673, ENSG00000249738, ENSG00000249846, ENSG00000250222, ENSG00000250264,
ENSG00000250692, ENSG00000251396, ENSG00000251405, ENSG00000251450, ENSG00000253133, ENSG00000253379, ENSG00000253549, ENSG00000253552, ENSG00000253553, ENSG00000253603, ENSG00000253618, ENSG00000253917, ENSG00000253919, ENSG00000254134, ENSG00000254481, ENSG00000254553, ENSG00000254554, ENSG00000254610, ENSG00000254635, ENSG00000254678, ENSG00000254732, ENSG00000254854, ENSG00000255050, ENSG00000255121, ENSG00000255182,
ENSG00000255234, ENSG00000255236, ENSG00000255254, ENSG00000255330, ENSG00000255432, ENSG00000255439, ENSG00000255517, ENSG00000255568, ENSG00000255585, ENSG00000255663, ENSG00000255730, ENSG00000255835, ENSG00000255864, ENSG00000255921, ENSG00000255949, ENSG00000255992, ENSG00000256030, ENSG00000256206, ENSG00000256248, ENSG00000256377, ENSG00000256594, ENSG00000256667, ENSG00000256742, ENSG00000256825, ENSG00000256966,
ENSG00000257052, ENSG00000257135, ENSG00000257303, ENSG00000257341, ENSG00000257433, ENSG00000257523, ENSG00000257622, ENSG00000257800, ENSG00000257830, ENSG00000257921, ENSG00000258017, ENSG00000258186, ENSG00000258256, ENSG00000258529, ENSG00000258539, ENSG00000258677, ENSG00000258704, ENSG00000258726, ENSG00000258881, ENSG00000258887, ENSG00000258924, ENSG00000258941, ENSG00000258982, ENSG00000259051, ENSG00000259059
